# respiratory mucosa

Organism: Homo sapiens
Source: TISSUES (Jensen lab), knowledge channel; confidence from 1 to 5
Aspect: BrendaTissueOBO

The mucous membrane lining the respiratory tract.

Genes annotated directly: confidence 4, UniProtKB-RC (8):
BPIFB1, DNAH11, DNAH9, LCN1, S100A12, SCNN1A, SCNN1D, UGT2A1

Identifier: BTO:0000973
Parent terms: is a mucosa; part of respiratory system
Child terms with annotated genes: nasal mucosa (8)
